Organism: Homo sapiens
Source: Harmonizome dataset GO Biological Process Annotations 2015
Set type: biological process

Genes (35):
ANKRD11, ARID5B, ASPH, COL1A1, CRISPLD1, CRISPLD2, CSRNP1, DKK1, DLX5, KAT6A, LEF1, LRP6, MMP2, MSX1, MYH3, NIPBL, NOG, PAX9, PDGFRA, PLEKHA1, PTPN11, RAB3GAP1, RRAS, SCX, SGPL1,
SKI, STRA6, TBX1, TCF7L2, TFAP2A, TGFB1, TGFB2, TGFB3, TIPARP, TWIST2

Gene list: face morphogenesis
The process in which the anatomical structures of the face are generated and organized. The face is the ventral division of the head. (Gene Ontology, GO_0060325)
Link: http://amigo.geneontology.org/amigo/term/GO:0060325
